Organism: Homo sapiens
Source: Harmonizome dataset GeneRIF Biological Term Annotations
Set type: biological term
Association: gene-biological term associations from literature-supported statements describing functions of genes
Measurement: association by literature curation

Genes (53):
INS, AKR1C1, MAPK6, SOD2, UBA1, IGF1, RANGAP1, SUMO3, RBP4, FASN, ISG15, HBA1, SUMO1, TRPC3, SLC10A2, TP53, SCD, NEDD8, ABCC11, TTR, ITCH, TOP2B, IRF8, TNF, NR1H4,
MDM2, PLAUR, MTOR, TDG, PLAU, HMOX1, UBA5, SUMO2, TRPC6, SLC51A, SLC51B, NR1H3, TOP1, BCHE, S1PR2, CDKN1A, SLC6A3, FGF21, SREBF1, ACHE, CA2, IGFBP3, CDKN2A, CASP3, EPHA1,
CASP8, ESR1, UBE2I

Gene list: conjugated
